Organism: Homo sapiens
Source: DisGeNET, all sources
Class: Mental or Behavioral Dysfunction

Score below 0.1, mostly text-mined (7):
HCRT, HLA-DQB1, CDH18, PSG5, CLOCK, REM1, CDH24

Disease: Primary Hypersomnia
UMLS: C0033138
